Gene set: microtubule (GO:0005874)
Species: Caenorhabditis elegans
Database: WormEnrichr library GO Cellular Component GeneRIF Predicted zscore
Set type: genes predicted for the term from their co-expression with genes already linked to it

Genes (200):
unc-73, src-1, magu-1, let-526, vps-50, Y43F8C.3, ptp-3, F25G6.1, unc-40, nurf-1, unc-33, W03G11.4, gck-4, ZK287.1, maco-1, syg-1, ddr-1, rig-4, vab-10, afd-1, sfa-1, phka-1, F07C6.4, magi-1, daf-19,
anoh-2, syd-1, mab-20, atm-1, ldb-1, max-1, tub-2, sax-7, lst-6, cam-1, daf-2, M04F3.5, dpy-21, unc-2, attf-3, efn-4, Y75B8A.13, let-765, Y71H2B.8, sam-10, pqn-41, soap-1, R04E5.8, ssl-1, rin-1,
Y64G10A.7, Y39G10AR.11, pezo-1, lin-36, rbr-2, ama-1, B0511.12, ten-1, nlr-1, dlg-1, zag-1, madd-2, sdc-3, sup-37, csk-1, tln-1, mig-38, clec-78, lat-1, nhl-2, rbc-1, snrp-200, spc-1, pis-1, K09F5.6,
par-3, F26F12.3, mtm-3, F46H5.4, rbc-2, sma-1, cls-3, mrck-1, hmr-1, ncam-1, let-363, bltp-2, R09E10.5, pac-1, scc-2, tftc-1, fnip-2, unc-26, F54B3.1, sax-2, shn-1, hpo-11, set-19, sup-26, trpp-9,
lin-13, unc-16, chd-7, gogo-1, slo-1, ubr-5, osm-1, unc-70, ceh-44, dys-1, top-2, rpm-1, dep-1, phkb-1, syd-2, osg-1, trr-1, pole-1, hum-2, mep-1, vab-1, ddr-2, cip-2A, crb-1, unc-71,
wdfy-3, rpi-2, che-3, cnk-1, F39C12.1, daf-8, coh-1, fmi-1, sma-9, tcer-1, zoo-1, snf-6, zfh-2, mtm-5, sax-3, sel-2, unc-53, T24B8.7, prp-8, let-711, Y75B8A.6, jac-1, F54C8.6, C06B8.7, pqn-87,
nrps-1, cmtr-1, gei-8, mel-11, ubr-4, zyg-9, apc-17, bug-1, cbp-1, hgap-2, chd-3, hecd-1, smc-4, egl-27, bris-1, syg-2, apa-2, Y32H12A.8, rga-9, fmil-1, unc-44, cfi-1, tol-1, plx-1, zfp-1,
cdh-1, aex-3, him-1, lin-59, lrp-2, unc-34, wnk-1, unc-116, dgk-4, cdh-3, aat-3, elks-1, ebax-1, hmp-1, Y50D7A.8, hmp-2, cdh-4, dip-2, cnt-2, lrk-1, emb-5, plx-2, fln-2, set-16, set-26
